Organism: Bos taurus
Source: Gene Ontology annotations
Aspect: biological process
Evidence codes: IBA biological aspect of ancestor; IEA electronic annotation; ISS sequence or structural similarity

Genes annotated directly (2):
- CAPN3 (calpain 3): involved in, ISS
- STUB1 (STIP1 homology and U-box containing protein 1): involved in, IBA

Genes annotated directly: involved in, IEA (9):
- HDAC2 (histone deacetylase 2)
- TRIM32 (tripartite motif containing 32)
- TBC1D10A (TBC1 domain family member 10A)
- BAK1 (BCL2 antagonist/killer 1)
- OGT (O-linked N-acetylglucosamine (GlcNAc) transferase)
- IST1 (IST1 factor associated with ESCRT-III)
- FGFR4 (fibroblast growth factor receptor 4)
- CYFIP2 (cytoplasmic FMR1 interacting protein 2)
- FADD (Fas associated via death domain)

Further genes annotated to more specific terms (25):
- MYH9 (myosin heavy chain 9)
- ANXA2 (annexin A2)
- PACSIN3 (protein kinase C and casein kinase substrate in neurons 3)
- TNP1 (transition protein 1)
- GSN (gelsolin)
- APOE (apolipoprotein E)
- PRELID1 (PRELI domain containing 1)
- CLEC3B (C-type lectin domain family 3 member B)
- S100A10 (S100 calcium binding protein A10)
- GSK3B (glycogen synthase kinase 3 beta)
- IL1B (interleukin 1 beta)
- NKD2 (NKD inhibitor of WNT signaling pathway 2)
- NLRC4 (NLR family CARD domain containing 4)
- NRDC (nardilysin convertase)
- SUFU (SUFU negative regulator of hedgehog signaling)
- TNP2 (transition protein 2)
- RCN3 (reticulocalbin 3)
- IFNG (interferon gamma)
- TNF (tumor necrosis factor)
- PLGRKT (plasminogen receptor with a C-terminal lysine)
- ADRA2A (adrenoceptor alpha 2A)
- ASTL (astacin like metalloendopeptidase)
- F12 (coagulation factor XII)
- CCBE1 (collagen and calcium binding EGF domains 1)
- MELTF (melanotransferrin)

GO term: positive regulation of proteolysis
Any process that activates or increases the frequency, rate or extent of the hydrolysis of a peptide bond or bonds within a protein.
Identifier: GO:0045862
Synonyms: positive regulation of peptidolysis; up regulation of proteolysis; up-regulation of proteolysis; upregulation of proteolysis
Parent terms: is a regulation of proteolysis; is a positive regulation of protein metabolic process
Regulates: positively regulates proteolysis
Child terms with annotated genes: positive regulation of peptidase activity (2); positive regulation of protein processing (17); positive regulation of membrane protein ectodomain proteolysis (6)
